Organism: Danio rerio
Source: Gene Ontology annotations
Aspect: biological process
Evidence codes: IBA biological aspect of ancestor

Genes annotated directly: involved in, IBA (4):
- dlg1b (discs large MAGUK scaffold protein 1b)
- dlg1a (discs large MAGUK scaffold protein 1a)
- dlg4b (discs large MAGUK scaffold protein 4b)
- dlg2 (discs large MAGUK scaffold protein 2)

Further genes annotated to more specific terms (19):
anks1b, kif17, kif5aa, cacng5a, neto2a, neto1l, neto2b, cacng2b, scrib, rab11a, kif5c, cacng8a, erbin, cacng3b, cacng4b, lrrc7, grip1, cacng7a, cacng8b

GO term: receptor localization to synapse
Any process in which a receptor is transported to, and/or maintained at the synapse, the junction between a nerve fiber of one neuron and another neuron or muscle fiber or glial cell.
Identifier: GO:0097120
Synonyms: receptor localisation to synapse
Parent terms: is a localization
Child terms with annotated genes: neurotransmitter receptor transport to postsynaptic membrane (5); postsynaptic neurotransmitter receptor diffusion trapping (7); anterograde dendritic transport of neurotransmitter receptor complex (3); neurotransmitter receptor localization to postsynaptic specialization membrane (3); regulation of synaptic plasticity by receptor localization to synapse (1)
